WDR12 (Homo sapiens): relations recorded in MSigDB transcription factor motif sets

WDR12 has its expression controlled by CUX1; GTF3A; HSF1; MAZ; NRF1; POU2F1; SP1.